Organism: Homo sapiens
Source: Enrichr library lncHUB lncRNA Co-Expression
Set type: genes whose expression correlates most with the named gene across public RNA-seq samples
Resource: https://amp.pharm.mssm.edu/lnchub/

Genes (100):
- ACTR3C (actin related protein 3C)
- ADAM20 (ADAM metallopeptidase domain 20)
- AGO3 (argonaute RISC catalytic component 3)
- ALMS1 (ALMS1 centrosome and basal body associated protein)
- ANKAR (ankyrin and armadillo repeat containing)
- ANKRD36 (ankyrin repeat domain 36)
- ANKRD36B (ankyrin repeat domain 36B)
- ANKRD61 (ankyrin repeat domain 61)
- ASH1L (ASH1 like histone lysine methyltransferase)
- ATAD2B (ATPase family AAA domain containing 2B)
- ATXN1 (ataxin 1)
- BDP1 (BDP1 general transcription factor IIIB subunit)
- BIRC6 (baculoviral IAP repeat containing 6)
- BLTP1 (bridge-like lipid transfer protein family member 1)
- BRWD1 (bromodomain and WD repeat domain containing 1)
- C11orf65 (chromosome 11 open reading frame 65)
- CCDC7 (coiled-coil domain containing 7)
- CDR1 (cerebellar degeneration related 1)
- CPLANE1 (ciliogenesis and planar polarity effector complex subunit 1)
- DGKH (diacylglycerol kinase eta)
- DIP2C-AS1 (DIP2C antisense RNA 1)
- DNAH14 (dynein axonemal heavy chain 14)
- FSIP2 (fibrous sheath interacting protein 2)
- GCNT7 (glucosaminyl (N-acetyl) transferase family member 7)
- GDAP2 (ganglioside induced differentiation associated protein 2)
- GJA9 (gap junction protein alpha 9)
- GLIPR1L1 (GLIPR1 like 1)
- GPR18 (G protein-coupled receptor 18)
- GPR52 (G protein-coupled receptor 52)
- GPR82 (G protein-coupled receptor 82)
- HAPSTR1 (HUWE1 associated protein modifying stress responses)
- INO80D (INO80 complex subunit D)
- INTS6 (integrator complex subunit 6)
- KCNRG (potassium channel regulator)
- KIAA0825 (KIAA0825)
- KMT2C (lysine methyltransferase 2C)
- LCOR (ligand dependent nuclear receptor corepressor)
- MAK (male germ cell associated kinase)
- MAP3K2 (mitogen-activated protein kinase kinase kinase 2)
- MBD5 (methyl-CpG binding domain protein 5)
- MON2 (MON2 regulator of endosome-to-Golgi trafficking)
- MYSM1 (Myb like, SWIRM and MPN domains 1)
- N4BP2L2 (NEDD4 binding protein 2 like 2)
- NEBL (nebulette)
- NFAT5 (nuclear factor of activated T cells 5)
- NOTCH2NLA (notch 2 N-terminal like A)
- OCLM
- OR14A2 (olfactory receptor family 14 subfamily A member 2)
- OR1L4 (olfactory receptor family 1 subfamily L member 4)
- OR1L6 (olfactory receptor family 1 subfamily L member 6)
- PBOV1 (prostate and breast cancer overexpressed 1)
- PHC3 (polyhomeotic homolog 3)
- PLEKHA3 (pleckstrin homology domain containing A3)
- POU5F2 (POU domain class 5, transcription factor 2)
- PRSS48 (serine protease 48)
- PUS7L (pseudouridine synthase 7 like)
- RC3H1 (ring finger and CCCH-type domains 1)
- RGPD6 (RANBP2 like and GRIP domain containing 6)
- SHPRH (SNF2 histone linker PHD RING helicase)
- SLC60A2 (solute carrier family 60 member 2)
- SLC9C1 (solute carrier family 9 member C1)
- SMG1 (SMG1 nonsense mediated mRNA decay associated PI3K related kinase)
- SPATA12 (spermatogenesis associated 12)
- SPATA31G1 (SPATA31 subfamily G member 1)
- SPDYE1 (speedy/RINGO cell cycle regulator family member E1)
- SPDYE16 (speedy/RINGO cell cycle regulator family member E16)
- SPDYE5 (speedy/RINGO cell cycle regulator family member E5)
- TAS2R13 (taste 2 receptor member 13)
- TAS2R19 (taste 2 receptor member 19)
- TAS2R3 (taste 2 receptor member 3)
- TAS2R30 (taste 2 receptor member 30)
- TAS2R31 (taste 2 receptor member 31)
- TAS2R4 (taste 2 receptor member 4)
- TAS2R46 (taste 2 receptor member 46)
- TAS2R50 (taste 2 receptor member 50)
- TNRC6B (trinucleotide repeat containing adaptor 6B)
- TRIM13 (tripartite motif containing 13)
- TYW5 (tRNA-yW synthesizing protein 5)
- UBN2 (ubinuclein 2)
- USP45 (ubiquitin specific peptidase 45)
- VMP1 (vacuole membrane protein 1)
- VPS13B (vacuolar protein sorting 13 homolog B)
- VPS13C (vacuolar protein sorting 13 homolog C)
- WDR74 (WD repeat domain 74)
- ZBED6 (zinc finger BED-type containing 6)
- ZBTB20 (zinc finger and BTB domain containing 20)
- ZBTB37 (zinc finger and BTB domain containing 37)
- ZNF124 (zinc finger protein 124)
- ZNF283 (zinc finger protein 283)
- ZNF407 (zinc finger protein 407)
- ZNF451 (zinc finger protein 451)
- ZNF460 (zinc finger protein 460)
- ZNF484 (zinc finger protein 484)
- ZNF587B (zinc finger protein 587B)
- ZNF678 (zinc finger protein 678)
- ZNF717 (zinc finger protein 717)
- ZNF782 (zinc finger protein 782)
- ZNF81 (zinc finger protein 81)
- ZNF891 (zinc finger protein 891)
- ZNF91 (zinc finger protein 91)

Gene list: STARD13-AS
